Gene set: MP_FAILURE_OF_PRIMITIVE_STREAK_FORMATION
Species: Mus musculus
Database: MSigDB 2026.2.Mm, Mammalian Phenotype Ontology
Description: inability to form the epiblast ridge from which arises the germ layers of the embryo
Exact source: MP:0001693

Members (91):
Efl1, Ddx59, Usp39, Mrpl3, Cenpo, Pnn, Macf1, Actr8, N6amt1, Brca1, Bcs1l, Nfe2l1, Mrps22, Borcs6, Exosc1, Ndufa9, Bmpr1a, Ap2s1, Mars2, Ska2, Nars2, Tpk1, Pknox1, Wnt3, Smad4,
Pik3c3, Bptf, Mtx2, Txnrd1, Wls, Glrx3, Acvr1b, Fgfr1, Cripto, Mrps18c, Bmpr2, Mrpl44, Rab10, Chd8, Eipr1, Ext2, Prickle1, Mrpl22, Clpx, Rps27, Ndufs8, Ylpm1, Mtpap, Rab11a, Nodal,
Fastkd5, Tsg101, Myl1, Smad2, Foxd3, Dolk, Washc4, Ccdc59, Dpy30, Trim33, Pkm, Sepsecs, Isca1, Tfap2c, B4gat1, Wdr25, Taf13, Hars2, Sptssa, Ccdc93, Sdhaf2, Srf, Ext1, Tomm70a, Hsp90b1,
Ipo11, Mesd, Bmp4, Trim59, Nup54, Snrnp40, Ubiad1, Elof1, Hlcs, Uqcr10, Mob4, Ramac, 2310011J03Rik, Mrps25, Ndufa11, Timm22
